# Teichomycin

Organism: Homo sapiens
Source: DSigDB
Evidence: text mining of abstracts

Genes named with it (5):
- SERPINF2 (serpin family F member 2): PMID 22090295, 20096531, 21287226, 21500722, 22781318
- ALB (albumin): PMID 21501193, 23458228, 23558910, 23558910, 22274693, 22577909
- SUMF2 (sulfatase modifying factor 2): PMID 20124288, 21926081, 22639316, 23299065, 24092659, 21527033
- KSR1 (kinase suppressor of ras 1): PMID 21052490, 21983323, 23263659, 20926196, 23819125, 20381193
- SLC9A6 (solute carrier family 9 member A6): PMID 20591757, 23458228, 24165181, 24462424, 24260299, 21683269
